microRNA: hsa-miR-27b-5p
Species: Homo sapiens
Database: DIANA-TarBase v9

Targets supported by HITS-CLIP (780):
AARS1, ABAT, ABCA1, ABI1, ACSL3, ACTN2, ADAM9, ADAMTS12, ADAMTS9, ADCYAP1R1, ADGRB3, ADGRL1, ADNP, AFTPH, AGFG1, AGO1, AGO2, AGPAT1, AHI1, AKAP11, AKR7A2, ALCAM, ALDOC, ALG6, AMFR,
ANAPC5, ANKFY1, ANKHD1, ANKRD13C, ANKRD52, ANKS1A, ANXA3, AP2B1, AP2M1, AP3M1, AP4B1, AP5M1, APAF1, APBB2, APC2, APH1A, ARAP3, ARFGEF2, ARGLU1, ARHGAP35, ARHGAP44, ARHGAP5, ARHGEF11, ARID1A, ARID2,
ARL4C, ARMCX3, ASTN2, ASXL1, ATAD2B, ATG2A, ATP1A3, ATP1B3, ATP5MC3, ATP6V0D1, ATP6V1G2-DDX39B, ATP8A1, ATP8B1, ATP9A, ATR, ATRX, BAHD1, BAMBI, BBX, BCL9, BCR, BHLHE40, BLTP1, BLTP2, BMAL2,
BMPR2, BPTF, BRAF, BRK1, BTAF1, C11orf87, C15orf40, C18orf32, C2CD3, C5orf24, C6orf62, CACNA2D2, CALU, CAMK1D, CAMK2G, CAMTA1, CAPN2, CAV1, CBLB, CCDC71, CCDC71L, CCN3, CCNI, CCNT2, CCPG1,
CCT8, CD164, CDC42BPB, CDCP1, CDH1, CDH12, CDH2, CDH6, CELF1, CENPF, CENPL, CEP350, CEP57L1, CERS2, CFAP43, CHAF1A, CHD1, CHD2, CHD7, CHD8, CHP1, CIAPIN1, CKAP5, CLASP2, CLCC1,
CLINT1, CLIP1, CMIP, CNIH1, CNKSR2, CNN3, CNOT1, CNOT2, CNTFR, CNTNAP4, COG2, COG5, COL27A1, COLEC12, COPA, COPB2, CPEB4, CPSF6, CPT2, CRCP, CREB3L2, CREBBP, CREBRF, CRIP2, CRYL1,
CSDE1, CSE1L, CSNK1G1, CSNK2B, CTDNEP1, CTNNB1, CTNNBIP1, CTR9, CUL1, CUL2, DAAM1, DAG1, DAZAP1, DBT, DCAF12, DCAF5, DCAF6, DCAF7, DCN, DCTN5, DDX19B, DDX39A, DELE1, DENND4A, DGKH,
DIAPH1, DIAPH3, DICER1, DIDO1, DIP2B, DIS3, DLG1, DLG3, DLG5, DLGAP1, DLST, DMD, DMXL2, DNAJC1, DNAJC13, DOCK4, DOCK9, DPYSL2, DPYSL5, DR1, DRP2, DST, DUSP10, DVL2, DYNC1H1,
DYNC2H1, ECT2, EEA1, EHMT1, EIF2AK1, EIF2AK4, EIF3CL, EIF3H, EIF3L, EIF4A2, EIF5, EIF5B, ELOVL5, EMC8, EMSY, ENAH, ENSG00000249209, ENSG00000249319, ENSG00000263020, ENSG00000283321, ENSG00000285505, ENSG00000285827, ENSG00000286001, ENSG00000287694, ENSG00000288894,
ENSG00000289517, EPG5, EPHA7, EPS15, EPS8, ERF, ERLEC1, ESRP2, ESYT2, ETNK1, EVI5, EXOC1, EXOC5, EXOC8, EYA4, FAM120A, FAM171A1, FAM199X, FARSB, FASN, FAXDC2, FBXO8, FEM1B, FGFR1OP2, FLNB,
FLOT2, FMC1-LUC7L2, FMN2, FNBP4, FNIP1, FOXF1, FRAS1, FRY, FST, FTH1, FTL, FUBP1, GAB1, GABPB1, GABRB2, GABRB3, GAPVD1, GARS1, GAS6, GATAD2B, GET1, GET1-SH3BGR, GGPS1, GLS, GMPR2,
GNB1, GOLGA8A, GOLGB1, GORASP2, GOT1, GPATCH2L, GPBP1, GPD2, GPNMB, GPR158, GPR19, GPR22, GPR85, GPT2, GRB10, GRB2, GREB1, GSN, GSPT1, GTF2A1, GTF2H1, GTF3C4, GUCY1B1, H2AC21, H2BC13,
H2BC7, H3C2, HDGFL2, HDHD2, HECTD1, HIBADH, HIF1AN, HINFP, HIVEP1, HLTF, HSPA12A, HUS1, HUWE1, IDI1, IFT46, IKBKE, IKZF3, INSIG1, INTS2, INTS7, IPO11, IPO5, IPO8, IQSEC1, IRS1,
IRX3, ITGA1, ITPRIPL2, ITSN1, JADE3, JAK1, JAKMIP2, KAT2A, KAT6B, KBTBD4, KCNA6, KCNH5, KCNK5, KCNMA1, KCNS2, KCTD11, KDM1A, KDM2A, KIDINS220, KIF11, KIF20A, KIF2A, KIF2C, KIF3B, KIFAP3,
KLF7, KLF9, KLHL15, KLHL18, KLHL29, KMT2A, KMT2B, KMT2D, KMT5B, KPNA4, KPNA5, KTN1, LAMB2, LCOR, LDB1, LEMD3, LIG4, LMBR1L, LNPEP, LPCAT4, LPIN1, LRP8, LRRC4, LRRC59, LRRC7,
LRRC8D, LUZP1, MACF1, MAGED2, MANBA, MAOA, MAP1A, MAP1B, MAP1LC3B2, MAPK9, MARCHF2, MARCHF6, MAT2B, MCM4, MCPH1, MCTS1, MED23, MED24, MEF2D, MEGF9, METAP2, MOB1A, MORC3, MPDZ, MRFAP1,
MRTFA, MSANTD7, MSC, MSH2, MSH6, MTA2, MTMR3, MTOR, MYH9, MYO1B, MYO5C, MYO6, NACC1, NADK2, NAP1L4, NAV2, NBEA, NCOA1, NCOA4, NCOA7, NCOR1, NDRG3, NDUFS1, NDUFV1, NEMF,
NEUROD6, NFASC, NFAT5, NHP2, NMT1, NNT, NOLC1, NONO, NOP53, NPTN, NR3C1, NRAS, NRBF2, NUAK1, NUCB1, NUCKS1, NUP155, NUP214, NUP88, NVL, OBI1, OGT, OXCT1, PAFAH1B1, PAK2,
PALM2AKAP2, PAPOLA, PARVA, PAX9, PAXBP1, PBRM1, PCDHAC2, PCNX4, PCSK1, PDCD11, PDE4B, PDE7A, PDGFRA, PDGFRB, PDK2, PDK4, PDZD2, PERP, PES1, PEX1, PFKL, PHLPP1, PI4KA, PIAS3, PIGP,
PIK3CA, PIK3CB, PIK3R1, PIP5K1C, PITPNA, PLAGL2, PLEKHM2, PLIN2, PLPPR4, PLXNC1, PLXND1, PM20D2, PMPCB, PODXL, POFUT1, POLR3C, PON2, POP4, PPL, PPP1CB, PPP1R16B, PPP4R3A, PPT2, PPT2-EGFL8, PRAG1,
PRDM4, PREP, PRKAG2, PRKAR2A, PRKDC, PRKX, PRMT5, PRPF38B, PRPF4, PRRC1, PRRC2B, PSMA7, PSMD1, PSMD2, PSMD5, PSME4, PTCD3, PTGES3, PTPN13, PTPRA, PTPRG, PTPRJ, PTPRT, PUM1, PURA,
PYGB, RAB5B, RAB6A, RABL6, RAF1, RAP1GAP2, RAP1GDS1, RAPGEFL1, RAPH1, RASGRF2, RASSF3, RAVER1, RBFOX2, RBM14, RBM15B, RBM25, RBMS1, RBPMS2, RCOR1, RECK, REEP5, RHEB, RHOT1, RINT1, RMND5B,
RNF14, RNF144A, RNF213, ROCK2, ROR1, RPL10A, RPL17-C18orf32, RPN2, RPS6KA3, RRAGB, RSBN1L, RSF1, RSRP1, RTF1, RUNX1T1, RUSC1, RXRA, RYR2, S100A10, SCAI, SCAPER, SCARB2, SCD5, SCN2A, SCN4B,
SCP2, SDC4, SDHA, SEC22B, SEC63, SEMA4C, SERF2, SERINC1, SERINC3, SERPINB1, SESN3, SETD1B, SETD4, SF3B2, SGCB, SGMS1, SGO2, SGPP1, SGSM2, SH3BGRL3, SH3GLB1, SIK2, SLAIN2, SLC12A5, SLC16A3,
SLC22A23, SLC25A4, SLC2A3, SLC31A1, SLC35F3, SLC38A2, SLC38A5, SLC41A2, SLC4A10, SLC6A6, SLC71A2, SLC7A6, SLMAP, SMARCA5, SMG1, SMG7, SNIP1, SNRNP40, SNU13, SNX19, SORBS2, SORL1, SOS2, SPAG5, SPRED1,
SPRN, SPTAN1, SPTBN1, SPTLC3, SREBF2, SRGAP2, SRP68, SRPK1, SRPRA, SRPX, SRPX2, SRR, ST3GAL3, STC1, STK11IP, STK31, STMN2, SUPT20H, SUZ12, TANC1, TASOR, TASOR2, TBC1D14, TBC1D23, TBL3,
TCF12, TEAD1, TENM2, TENM3, TERF2, TET2, TEX10, TGFBR1, THAP12, THRAP3, TIMM10, TIMP2, TLCD5, TLN2, TMCC1, TMCC3, TMED10, TMED2, TMED7-TICAM2, TMEM127, TMEM129, TMEM132A, TMEM165, TMEM170B, TMEM230,
TMEM242, TMEM41B, TNFRSF11B, TNFRSF21, TNPO3, TNRC6C, TOGARAM1, TOMM70, TOP2A, TP53BP2, TPP1, TPR, TPT1, TRAIP, TRAK1, TRIM24, TRIM37, TRIM41, TRIP12, TRMT112, TRPC4AP, TRPS1, TRRAP, TSPAN2, TTC1,
TTC14, TTN, TUBG2, TUFM, TWF2, TXNL1, UAP1, UBA1, UBAC2, UBE2D3, UBE2H, UBQLN2, UBR4, UBR5, UBTF, UNG, UQCRH, URB2, USP11, USP14, USP24, USP34, USP38, USP4, USP47,
USP9X, UTRN, UXT, VAPB, VEZF1, VIM, VKORC1L1, VPS13D, VPS35, VPS8, WASF1, WASF2, WDR26, WDR3, WDR46, WDR47, WDR70, WDR77, WNK1, WSB1, XPO6, XPO7, XRN2, XXYLT1, YTHDC1,
YTHDF1, YTHDF2, YTHDF3, YWHAG, ZBTB4, ZBTB47, ZC3H4, ZC3H7A, ZDHHC2, ZER1, ZFAND5, ZFC3H1, ZFHX2, ZFHX4, ZFP91, ZFP91-CNTF, ZFYVE16, ZHX1, ZHX3, ZMIZ1, ZMYND8, ZNF275, ZNF292, ZNF384, ZNF462,
ZNF622, ZNF711, ZNF879, ZWILCH, ZXDC

Targets supported by HITS-CLIP, PAR-CLIP (88):
MED13L, ARLN, NAA25, CRTC3, ANKHD1-EIF4EBP3, CUX1, KDM4B, CAND1, TAOK1, PAN3, RESF1, SEC24C, E2F3, NFIC, TRAPPC1, PSMC5, TMED7, REV3L, EP300, ZBTB7B, AKAP12, LARP4, MBTPS1, EEF2, TLN1,
MDH2, PKN2, KDM5C, TUBB, CDC42SE1, SYPL1, MAZ, TNPO1, ARPP19, TCF7L2, PRDM2, BRD4, CPEB3, CAMSAP2, USP21, UBR3, TBC1D2B, NUFIP2, SNRNP200, ANKIB1, TNRC6B, RAB11FIP2, PPP2CA, CUL3, BIRC6,
SMARCA2, ATP1A1, TMEM64, H1-3, SSH1, FKBP1A, TRIM25, TM9SF4, SRRM2, HNRNPK, LUC7L2, LSM14A, MT-CO1, EIF4G2, MT-CO3, ASH1L, GLCCI1, PDHA1, DEDD, NF1, RAP2A, HNRNPA2B1, WDR44, CS, SEC61A1,
ASS1, PRPF8, IGF1R, ZCCHC3, ZFHX3, ZNF503, RC3H2, PRKAR1A, ZNF207, ETS1, BLOC1S2, HSPH1, JADE1

Targets supported by PAR-CLIP (412):
CTTNBP2NL, SIK3, EZR, TERF2IP, PITX2, ARHGAP1, EFTUD2, NR4A1, MOB3B, MYO19, TRAPPC8, SNRPN, SEC23IP, ERBIN, BARD1, SUMO1, MRPL10, GGNBP2, PSMA4, MFAP3, TPST2, IP6K2, GRIPAP1, CNOT6, POU2F1,
SDHC, PPP6R1, DCAF10, PANK3, TRA2B, PRC1, DDAH1, DUSP6, ABHD10, NR1D1, AKAP8L, POFUT3, RNF38, CDIP1, ATN1, TTL, POLE3, NUP98, SLC25A44, NDUFAF4, CSNK2A1, GLCE, SLC30A7, DERA, IL6R,
HDAC7, RPS23, DYNLT1, COL24A1, ABHD12, HIST2H2AA4, HBS1L, SPEN, IFFO1, DUSP1, STAC, LIN54, MALT1, TLK1, P3H4, MDH1, DAXX, TSC22D1, LRRC14, PCBP1, PSMB2, RIOK1, HIC2, YES1, BTN3A3,
STXBP5, INPP1, ZNF138, ELK1, AAR2, USP12, DNAJA2, FHIP2A, ZNF680, CDC45, DUSP2, RORA, SF3B3, FAR2, CBX4, IGFBP3, RPL13A, GSK3A, GOLGA8B, TAX1BP1, E2F2, MT-ND1, NLRP5, PKP4, ZBTB7A,
ANKRD33B, SMARCD1, POPDC1, KIAA1671, TMEM161B, ACADSB, RPS11, ZNF710, RETREG3, CCDC88C, ABR, ZFP36L1, MAPK1, TNRC18, CCDC47, SLC15A4, TMEM43, APPL1, TSC22D3, DOLPP1, UBE4A, SHB, NAT1, EPDR1, RFXANK,
TTC4, NPBWR1, FAM135A, ZNF827, TMEM267, PAG1, BDNF, HNRNPH3, RELA, CNOT6L, PUF60, LRBA, CRYZ, ANKRD53, PCGF5, RAD54L2, POMP, TAB2, PDZD8, OR6T1, P4HB, ATOSA, SENP1, COQ8A, ACAD8,
SPPL2A, SMAD2, CRKL, SLC25A3, OAS2, KMT2E, ZNF107, RAC1, NDUFA7, STS, VCPIP1, LCP1, DYNLL2, GXYLT1, AHNAK, EXTL3, TSPAN31, TET3, BLVRA, TSPAN12, SRC, CEP43, TNRC6A, PFKM, MGA,
NCOR2, NIT1, ERI3, AFF4, NR1H2, ATP6V1A, YY1, DDI2, SEMA4A, ZC3H12C, FNIP2, UBE2C, BTBD7, UBL4A, ARCN1, C1orf198, PPARD, PRDM1, MEX3C, SACK1D, NDEL1, WDR11, TM7SF3, BIVM-ERCC5, SNX16,
SATB1, CDK4, PICALM, BMP1, YWHAE, EFHD2, PXDN, DERL2, MID1IP1, UHMK1, PLAG1, UNC13B, MSANTD2, YIF1B, DNAI3, RAB14, BRF1, DYNC2I2, CNOT4, NCDN, C14orf119, FOXN2, PIK3R5, ALPK3, XPR1,
PGPEP1, PTAR1, RNF126, ST14, ROBO1, GARRE1, NCOA2, SYMPK, H2BC5, RANBP2, APBB1IP, POLE2, GRN, SCD, LMNA, RNPS1, CD74, FOXP2, EIF2B4, N4BP2L2, PWP2, MAP3K2, SLC6A9, ZNF805, GSK3B,
WEE1, SNX30, UBE2Q1, ROGDI, DCP1A, NOP9, ALX4, RFX1, TRIM71, RPL36, PPP1R10, SCAF8, VPS18, XBP1, RNF111, VMA12, LIN52, MEN1, NFE2L2, KCTD17, NKTR, KANSL1, ZNF714, MTCH1, TSLIG3A,
BACH1, MAPK1IP1L, PCDH18, KCMF1, SLC20A2, TAOK3, AUNIP, SOX4, COL12A1, RC3H1, CYB5R3, HOOK1, ITPR3, COX4I1, DPY19L1, PSMD6, PARP1, PCBP2, MECP2, SLC25A36, UHRF2, SAMD12, NDUFS8, HDAC5, ARV1,
ADAM10, NRBP1, RAB30, TMEM185B, LITAF, SOCS3, CPEB2, MAP3K20, RANBP6, DAZAP2, DPP9, TBX15, SH2D3C, RBAK, TUBA1C, KIF22, ARFGEF1, MFSD11, GOLGA4, RPS6KA2, TFG, SMIM13, BMP2, SMIM38, TAF15,
MGAT4A, GREM2, H2BC8, RUNDC1, ATM, MYADM, ZBTB18, KMT5A, TM9SF3, MORF4L2, NKRF, SMOC1, SFT2D2, GTF3C2, HAUS6, STX6, HIST1H3B, AEN, ACTR3, SYNM, ZNF676, CREB5, MAGED1, LXN, LRRC58,
KCND1, TNPO2, CD4, DBF4, STARD3NL, SNX17, MINDY2, CANX, GMCL1, MKNK2, PEX2, NEURL1, SLC7A5, CCDC6, MATR3, SLC25A25, ESRRA, PSAT1, MBD2, GABARAP, IGSF9B, STK35, MAP10, CDK13, PSMD14,
RPL30, WIPF2, UBN2, PPP3CB, BLTP3A, IGDCC4, SAE1, ACYP2, SFXN1, AMD1, DDX28, ZNF91, MCL1, FBXO28, KIFBP, SEC23A, ARID1B, HJURP, ZNF8, YPEL4, SEPTIN6, ITPRIP, UFSP2, ZNF608, ANKRD50,
NPR3, GMPPA, ALPK2, CLP1, LAMTOR5, TYMS, MTREX, VIRMA, BICRAL, LYN, SC5D, APPBP2

Targets supported by qCLASH (1):
- YAP1 (Yes1 associated transcriptional regulator)
